GO term: cerebellum formation
Species: Homo sapiens
Database: Gene Ontology annotations
Description: The process that gives rise to the cerebellum. This process pertains to the initial formation of a structure from unspecified parts. The cerebellum is the portion of the brain in the back of the head between the cerebrum and the pons. The cerebellum controls balance for walking and standing, modulates the force and range of movement and is involved in the learning of motor skills.
Identifier: GO:0021588
Parent terms: is a anatomical structure formation involved in morphogenesis; part of hindbrain formation; part of cerebellum morphogenesis
Aspect: biological process
Evidence codes: IEA electronic annotation; ISS sequence or structural similarity

Genes annotated directly (1):
- WNT1 (Wnt family member 1): involved in, ISS; IEA
